DGIdb Drug Targets 2026
Organism: Homo sapiens
Source: Harmonizome
Sets of proteins targeted by drugs by data aggregation

## INSULIN ASPART PROTAMINE, HUMAN
Genes: INSR

## IBUTAMOREN
Genes: GHSR

## INSULIN DEGLUDEC
Genes: INS, INSR

## SIROLIMUS ALBUMIN-BOUND NANOPARTICLES
Genes: TSC2, TSC1, MTOR

## S-5751
Genes: PTGDR, TBXA2R

## CMP5 [PMID: 25742700]
Genes: PRMT5

## DESULFATED GASTRIN-34
Genes: CCKBR

## RANK LIGAND
Genes: TNFRSF11A

## ENDOTHELIN-1
Genes: EDNRA, EDNRB

## CD30 LIGAND
Genes: TNFRSF8

## CYCLIC AMP
Genes: CNGA3, DRD1, EHMT2

## EFMOROCTOCOG ALFA
Genes: F8

## CHORIONIC GONADOTROPIN
Genes: FSHR, LHCGR

## LEI-515
Genes: MGLL

## NM4-C16
Genes: NMUR1, NMUR2

## CHLORAMPHENICOL SODIUM SUCCINATE
Genes: MRPL36, RPSA

## THERAPEUTIC ESTROGEN
Genes: TSHB, HSPB1

## BMS-919373
Genes: KCNA5

## PTHRP-(1-21)/PTH-(22-34) (HUMAN)
Genes: PTH2R, PTH1R

## COMPOUND 3 [PMID: 22533316]
Genes: LSS

## SG-005
Genes: TPCN2

## [125I]CCL4 (HUMAN)
Genes: CCR5

## [PHE(ME)7]NEUROKININ B
Genes: TACR2, TACR3

## BEVACIZUMAB GAMMA
Genes: VEGFA

## WFW-ISN-NH2
Genes: GHSR

## FLT-3 INHIBITOR II
Genes: PDGFRB, FLT3

## AVALGLUCOSIDASE ALFA
Genes: GAA

## JI-101
Genes: EPHB4, PDGFRB, KDR

## DIFELIKEFALIN
Genes: OPRK1

## E-52862
Genes: SIGMAR1

